Disease: herpes simplex virus keratitis
Species: Rattus norvegicus
Database: Alliance of Genome Resources disease annotations
Description: A keratitis that has material basis in herpes simplex type infection.
Identifier: DOID:0080158
Synonyms: herpes simplex keratitides; Herpes Simplex Keratitis; Keratitis, Herpetic; ocular herpes simplex
Parent terms: is a keratitis; is a herpes simplex; is a Viral Eye Infections
Evidence codes: IEA electronic annotation

Associated genes (3):
- Tlr4 (toll-like receptor 4): marker via orthology, IEA based on TLR4 (Hsa)
- Apoe (apolipoprotein E): implicated via orthology, IEA based on APOE (Hsa)
- Il1rn (interleukin 1 receptor antagonist): implicated via orthology, IEA based on IL1RN (Hsa)
